Gene list: Regulation of Neurogenesis (GO:0050767)
Species: Homo sapiens
Database: Enrichr library GO Biological Process 2026
Set type: genes annotated to a Gene Ontology biological process
Resource: http://www.geneontology.org/

Genes (65):
APPL2, ASCL1, ASCL2, B2M, BHLHE40, BHLHE41, BMAL1, CCL11, CTNNB1, CX3CL1, CX3CR1, DLL1, DOCK7, DYNLT1, FXR1, GPER1, GPRASP3, HELT, HES1, HES2, HES3, HES5, HES6, HES7, HEY1,
HEY2, HEYL, HMGB2, HOOK3, IFNG, IL1B, IL6, KHDC3L, LEF1, LIG4, LRP2, MEST, MME, NAP1L1, NF2, NOTCH1, NUMB, NUMBL, OPRM1, PAX6, PCM1, PER2, PRUNE1, RASSF10, REST,
RGS14, SERPINF1, SNW1, SORL1, SOX11, SPEN, TGM2, TNF, TRIM32, WNT3, WNT3A, WNT7A, YAP1, YTHDF2, ZNF335
